# WAY-391237

Organism: Homo sapiens
Source: Probes & Drugs

Targets (5):
- ALDH1A1 (aldehyde dehydrogenase 1 family member A1): biochemical pActivity 4.75
- HTT (huntingtin): biochemical pActivity 4.8
- LMNA (lamin A/C): biochemical pActivity 4.8
- NPSR1 (neuropeptide S receptor 1): biochemical pActivity 5.0
- RORC (RAR related orphan receptor C): biochemical pActivity 5.35
